Organism: Homo sapiens
Source: Enrichr library lncHUB lncRNA Co-Expression
Set type: genes whose expression correlates most with the named gene across public RNA-seq samples
Resource: https://amp.pharm.mssm.edu/lnchub/

Genes (100):
ABHD8, ADGRL1, AKAP8L, ATN1, BCAT1, CEP164, CRTC1, DUX4, EHMT2, FAM171A2, FAM218A, FAM90A1, FBN3, FOXO6, FZD3, GPR137C, GPR173, GPR27, ICA1L, INTS3, ISYNA1, KLHL14, L3MBTL1, LDOC1, MEIS1,
MSI1, OBSL1, PBX2, PCNX2, PRAF2, PRR3, RIC3, SIN3B, SOX12, SPACA6, SRGAP3, SRSF12, SYNGAP1, TCEA2, TMEFF1, TRO, USP11, WT1, ZBTB46, ZBTB8B, ZFHX2, ZFP28, ZFP82, ZMYM3, ZNF100,
ZNF135, ZNF157, ZNF177, ZNF208, ZNF257, ZNF334, ZNF382, ZNF391, ZNF418, ZNF43, ZNF454, ZNF461, ZNF471, ZNF492, ZNF493, ZNF501, ZNF512, ZNF529, ZNF559, ZNF559-ZNF177, ZNF566, ZNF568, ZNF570, ZNF571, ZNF585A,
ZNF585B, ZNF599, ZNF607, ZNF610, ZNF625, ZNF625-ZNF20, ZNF667, ZNF677, ZNF679, ZNF681, ZNF682, ZNF709, ZNF714, ZNF726, ZNF730, ZNF738, ZNF793, ZNF829, ZNF835, ZNF85, ZNF879, ZNF93, ZNF98, ZSCAN18, ZSCAN26

Set: LINC01858
